Organism: Mus musculus
Source: Mouse Genome Informatics, Mammalian Phenotype annotations of single-gene genotypes

Genes whose perturbation gives this phenotype (230):
- Tram2: Tram2<tm1a(KOMP)Wtsi>/Tram2<tm1a(KOMP)Wtsi>
- Eps8l2: Eps8l2<tm1b(EUCOMM)Wtsi>/Eps8l2<tm1b(EUCOMM)Wtsi>
- Atg4b: Atg4b<tm1b(EUCOMM)Hmgu>/Atg4b<tm1b(EUCOMM)Hmgu>
- Zscan10: Zscan10<Gt(285B6)1.1Cmhd>/Zscan10<Gt(285B6)1.1Cmhd> PMID:25111779
- Esco1: Esco1<tm1(KOMP)Wtsi>/Esco1<tm1(KOMP)Wtsi>
- Gnb2: Gnb2<em1(IMPC)J>/Gnb2<em1(IMPC)J>
- Ap4m1: Ap4m1<tm1b(EUCOMM)Wtsi>/Ap4m1<tm1b(EUCOMM)Wtsi>
- Gdap2: Gdap2<em1(IMPC)Wtsi>/Gdap2<em1(IMPC)Wtsi>
- Vkorc1l1: Vkorc1l1<em1(IMPC)J>/Vkorc1l1<em1(IMPC)J>
- Lcn2: Lcn2<tm1b(KOMP)Wtsi>/Lcn2<tm1b(KOMP)Wtsi>
- Stard7: Stard7<tm1b(EUCOMM)Wtsi>/Stard7<+>
- Fcgrt: Fcgrt<tm1Dcr>/Fcgrt<tm1Dcr> PMID:12566415
- Ctsa: Ctsa<tm2b(EUCOMM)Hmgu>/Ctsa<tm2b(EUCOMM)Hmgu>
- Mmp11: Mmp11<tm1b(EUCOMM)Hmgu>/Mmp11<tm1b(EUCOMM)Hmgu>
- Ap2a2: Ap2a2<tm1b(EUCOMM)Wtsi>/Ap2a2<tm1b(EUCOMM)Wtsi>
- Cst6: Cst6<em1(IMPC)Ccpcz>/Cst6<+>
- Bpnt1: Bpnt1<tm1Yrk>/Bpnt1<tm1Yrk> PMID:23479625
- Tmem167: Tmem167<tm1a(EUCOMM)Hmgu>/Tmem167<+>
- Jak1: Jak1<M1Mhda>/Jak1<+> PMID:23791841
- Cnbp: Cnbp<tm1b(KOMP)Wtsi>/Cnbp<+>
- Sptbn1: Sptbn1<tm1a(EUCOMM)Wtsi>/Sptbn1<+>
- Dbnl: Dbnl<tm1b(KOMP)Wtsi>/Dbnl<tm1b(KOMP)Wtsi>
- Fgf23: Fgf23<tm1Blan>/Fgf23<tm1Blan> PMID:17123805
- H2ab3: H2ab3<em1(IMPC)Wtsi>/H2ab3<em1(IMPC)Wtsi>
- Atn1: Atn1<tm1b(EUCOMM)Wtsi>/Atn1<tm1b(EUCOMM)Wtsi>
- Zmynd8: Zmynd8<tm1a(EUCOMM)Wtsi>/Zmynd8<+>
- Arhgap23: Arhgap23<tm1b(EUCOMM)Wtsi>/Arhgap23<tm1b(EUCOMM)Wtsi>
- Zbtb43: Zbtb43<tm1b(KOMP)Mbp>/Zbtb43<tm1b(KOMP)Mbp>
- Myzap (myocardial zonula adherens protein): Myzap<em1(IMPC)J>/Myzap<em1(IMPC)J>
- Usp54: Usp54<tm1b(KOMP)Wtsi>/Usp54<tm1b(KOMP)Wtsi>
- Anapc13: Anapc13<tm2b(EUCOMM)Wtsi>/Anapc13<+>
- Slc25a30: Slc25a30<tm1a(EUCOMM)Wtsi>/Slc25a30<tm1a(EUCOMM)Wtsi>
- Plvap (plasmalemma vesicle associated protein): Plvap<tm1.2Rvst>/Plvap<tm1.2Rvst> PMID:23237953
- Chd7: Chd7<Whi>/Chd7<+> PMID:36232804
- Micu2: Micu2<tm1a(EUCOMM)Wtsi>/Micu2<tm1a(EUCOMM)Wtsi>
- Cxcr2: Cxcr2<tm1a(EUCOMM)Wtsi>/Cxcr2<tm1a(EUCOMM)Wtsi>
- Pdcd7 (programmed cell death 7): Pdcd7<em1(IMPC)Mbp>/Pdcd7<+>
- Fabp2: Fabp2<em1(IMPC)Hmgu>/Fabp2<em1(IMPC)Hmgu>
- Tff1: Tff1<tm1a(EUCOMM)Wtsi>/Tff1<tm1a(EUCOMM)Wtsi>
- Esrp2: Esrp2<tm1(KOMP)Vlcg>/Esrp2<tm1(KOMP)Vlcg> PMID:26531099
- Tent5a: Tent5a<em1(IMPC)Ccpcz>/Tent5a<em1(IMPC)Ccpcz>
- Agr2: Agr2<tm1.1Lex>/Agr2<tm1.1Lex> PMID:23209296
- Tdp1: Tdp1<Gt(XD105)Byg>/Tdp1<Gt(XD105)Byg> PMID:17914460
- Oat: Oat<rhg>/Oat<rhg>
- Panx1: Panx1<tm1b(KOMP)Wtsi>/Panx1<tm1b(KOMP)Wtsi>
- Rrm2b: Rrm2b<tm1Ynak>/Rrm2b<tm1Ynak> PMID:12858174; Rrm2b<Gt(OST85254)Lex>/Rrm2b<Gt(OST85254)Lex> PMID:15723268
- Nagk: Nagk<tm1b(EUCOMM)Hmgu>/Nagk<tm1b(EUCOMM)Hmgu>
- Irgm2: Irgm2<em1(IMPC)J>/Irgm2<em1(IMPC)J>
- Elof1: Elof1<tm1.1(KOMP)Vlcg>/Elof1<+>
- Commd9: Commd9<tm1b(KOMP)Wtsi>/Commd9<+>
- Atp13a3: Atp13a3<em1(IMPC)J>/Atp13a3<em1(IMPC)J>
- Klf7: Klf7<tm1b(EUCOMM)Hmgu>/Klf7<+>
- Prss53: Prss53<em3(IMPC)Wtsi>/Prss53<em3(IMPC)Wtsi>
- Chd9: Chd9<tm1a(EUCOMM)Wtsi>/Chd9<tm1a(EUCOMM)Wtsi>
- Ltap1: 4933434E20Rik<tm1a(EUCOMM)Wtsi>/4933434E20Rik<+>
- Pex3: Pex3<tm1a(EUCOMM)Wtsi>/Pex3<tm1a(EUCOMM)Wtsi>
- Tnip1: Tnip1<tm1b(EUCOMM)Hmgu>/Tnip1<tm1b(EUCOMM)Hmgu>
- Inhbb: Inhbb<tm1b(EUCOMM)Hmgu>/Inhbb<tm1b(EUCOMM)Hmgu>
- Tead3: Tead3<tm1a(EUCOMM)Wtsi>/Tead3<tm1a(EUCOMM)Wtsi>
- Col17a1 (collagen, type XVII, alpha 1): Col17a1<em1(IMPC)Mbp>/Col17a1<em1(IMPC)Mbp>
- Sez6l: Sez6l<tm1b(EUCOMM)Hmgu>/Sez6l<tm1b(EUCOMM)Hmgu>
- Topors: Topors<em1(IMPC)J>/Topors<em1(IMPC)J>
- Stx16: Stx16<tm1b(KOMP)Wtsi>/Stx16<tm1b(KOMP)Wtsi>
- Wbp2: Wbp2<tm2a(EUCOMM)Wtsi>/Wbp2<tm2a(EUCOMM)Wtsi>
- Ltbp1: Ltbp1<tm1a(EUCOMM)Wtsi>/Ltbp1<tm1a(EUCOMM)Wtsi>
- Cxcl14: Cxcl14<em1(IMPC)H>/Cxcl14<em1(IMPC)H>
- Ube2a: Ube2a<tm1.1(KOMP)Vlcg>/Ube2a<tm1.1(KOMP)Vlcg>
- Mpv17 (MpV17 mitochondrial inner membrane protein): Mpv17/Mpv17 PMID:10820170
- Lypd6b: Lypd6b<tm1b(KOMP)Wtsi>/Lypd6b<tm1b(KOMP)Wtsi>
- Irgm1: Irgm1<em1(IMPC)Wtsi>/Irgm1<em1(IMPC)Wtsi>
- Paip1: Paip1<em1(IMPC)Tcp>/Paip1<em1(IMPC)Tcp>
- Cdc42: Cdc42<tm1b(EUCOMM)Hmgu>/Cdc42<+>
- Wdr45: Wdr45<em1Wrst>/Y PMID:34043061
- Pgam5: Pgam5<tm1b(EUCOMM)Wtsi>/Pgam5<tm1b(EUCOMM)Wtsi>
- St18: St18<tm1a(KOMP)Wtsi>/St18<tm1a(KOMP)Wtsi>
- Rab36: Rab36<tm1b(KOMP)Wtsi>/Rab36<tm1b(KOMP)Wtsi>
- Lamb2: Lamb2<npht>/Lamb2<npht> PMID:24293254
- Ccl3 (C-C motif chemokine ligand 3): Ccl3<em1(IMPC)H>/Ccl3<em1(IMPC)H>
- Col4a5: Col4a5<tm1b(EUCOMM)Wtsi>/Y; Col4a5<tm1b(EUCOMM)Wtsi>/Col4a5<tm1b(EUCOMM)Wtsi>
- Relb: Relb<shep>/Relb<shep>
- Hrnr: Hrnr<em1(IMPC)Wtsi>/Hrnr<em1(IMPC)Wtsi>
- Rnf148: Rnf148<em1(IMPC)Ccpcz>/Rnf148<em1(IMPC)Ccpcz>
- Hpse2: Hpse2<Gt(OST411605)Lex>/Hpse2<Gt(OST411605)Lex> PMID:25510506
- Cpap: Cpap<tm1a(EUCOMM)Wtsi>/Cpap<tm1a(EUCOMM)Wtsi> PMID:23166506; Cpap<tm1a(EUCOMM)Wtsi>/Cpap<tm1a(EUCOMM)Wtsi>
- Kl: Kl<ecalc1>/Kl<ecalc1> PMID:25860694
- Erap1: Erap1<tm2b(EUCOMM)Wtsi>/Erap1<tm2b(EUCOMM)Wtsi>
- Nutm1: Nutm1<tm1b(KOMP)Wtsi>/Nutm1<tm1b(KOMP)Wtsi>
- Cebpa: Cebpa<tm1Gjd>/Cebpa<tm1Gjd> PMID:7652557
- Acbd5: Acbd5<tm1b(EUCOMM)Wtsi>/Acbd5<tm1b(EUCOMM)Wtsi>
- Trim8: Trim8<em1(IMPC)Wtsi>/Trim8<em1(IMPC)Wtsi>
- Slc1a4: Slc1a4<tm1e(KOMP)Wtsi>/Slc1a4<tm1e(KOMP)Wtsi>
- Wwox: Wwox<tm1Ria>/Wwox<tm1Ria> PMID:18487609
- Magel2: Magel2<em2(IMPC)H>/Magel2<em2(IMPC)H>
- Kif21b: Kif21b<tm1a(KOMP)Wtsi>/Kif21b<tm1a(KOMP)Wtsi>
- Lrrc8c: Lrrc8c<em1(IMPC)Mbp>/Lrrc8c<em1(IMPC)Mbp>
- Zfp558: Zfp558<em1(IMPC)Mbp>/Zfp558<em1(IMPC)Mbp>
- Il1a: Il1a<tm1b(EUCOMM)Wtsi>/Il1a<tm1b(EUCOMM)Wtsi>
- Jag1: Jag1<Ndr>/Jag1<Ndr> PMID:29162437
- Dguok: Dguok<tm1.1Anka>/Dguok<tm1.1Anka> PMID:31127938
- Wdsub1: Wdsub1<tm1b(EUCOMM)Wtsi>/Wdsub1<+>
- Armc2: Armc2<tm1b(EUCOMM)Hmgu>/Armc2<+>
- Ube3c: Ube3c<tm1b(EUCOMM)Hmgu>/Ube3c<tm1b(EUCOMM)Hmgu>
- Hsd17b1: Hsd17b1<tm1.1(KOMP)Vlcg>/Hsd17b1<tm1.1(KOMP)Vlcg>
- Nrxn1: Nrxn1<tm1b(KOMP)Wtsi>/Nrxn1<tm1b(KOMP)Wtsi>
- Tbc1d2b: Tbc1d2b<tm1a(EUCOMM)Hmgu>/Tbc1d2b<tm1a(EUCOMM)Hmgu>
- Arhgdia: Arhgdia<tm1Ytk>/Arhgdia<tm1Ytk> PMID:10498891
- Trbv19: Trbv19<em1(IMPC)Wtsi>/Trbv19<em1(IMPC)Wtsi>
- Taf6: Taf6<tm1b(EUCOMM)Hmgu>/Taf6<+>
- Pes1: Pes1<tm1b(EUCOMM)Wtsi>/Pes1<+>
- Txndc5: Txndc5<tm1.1(KOMP)Vlcg>/Txndc5<+>
- Sgpl1: Sgpl1<Gt(ROSA)78Sor>/Sgpl1<Gt(ROSA)78Sor> PMID:28165339
- Ada: Ada<tm1Mw>/Ada<tm1Mw> PMID:7731963
- Gpr22: Gpr22<tm1b(KOMP)Wtsi>/Gpr22<tm1b(KOMP)Wtsi>
- Hdgfl1: Hdgfl1<em1(IMPC)Tcp>/Hdgfl1<+>
- Cyb561: Cyb561<tm1a(EUCOMM)Wtsi>/Cyb561<tm1a(EUCOMM)Wtsi>; Cyb561<tm1b(EUCOMM)Wtsi>/Cyb561<tm1b(EUCOMM)Wtsi>
- Dnajc14: Dnajc14<tm1.1(KOMP)Vlcg>/Dnajc14<tm1.1(KOMP)Vlcg>
- Hlx: Hlx<tm1Rph>/Hlx<tm1Rph> PMID:16854219
- Hddc2: Hddc2<em1(IMPC)H>/Hddc2<em1(IMPC)H>
- Galr2: Galr2<em1(IMPC)H>/Galr2<em1(IMPC)H>
- Dtx3l: Dtx3l<em1(IMPC)H>/Dtx3l<em1(IMPC)H>
- Sema3f: Sema3f<tm1b(EUCOMM)Hmgu>/Sema3f<tm1b(EUCOMM)Hmgu>
- Mthfd1: Mthfd1<tm2b(KOMP)Wtsi>/Mthfd1<+>
- Rhpn1: Rhpn1<tm1b(KOMP)Wtsi>/Rhpn1<tm1b(KOMP)Wtsi>
- Wbp1l: Wbp1l<tm2b(EUCOMM)Hmgu>/Wbp1l<tm2b(EUCOMM)Hmgu>
- Med28: Med28<tm1.1(KOMP)Vlcg>/Med28<+>
- Fbf1: Fbf1<tm1a(EUCOMM)Wtsi>/Fbf1<tm1a(EUCOMM)Wtsi>
- Arhgap30: Arhgap30<tm1a(EUCOMM)Wtsi>/Arhgap30<tm1a(EUCOMM)Wtsi>
- Ubr7: Ubr7<em1(IMPC)Tcp>/Ubr7<em1(IMPC)Tcp>
- Gfpt2: Gfpt2<tm1b(EUCOMM)Wtsi>/Gfpt2<tm1b(EUCOMM)Wtsi>
- B2m: B2m<tm1Unc>/B2m<tm1Unc> PMID:12566415
- Rint1: Rint1<tm1b(KOMP)Wtsi>/Rint1<+>
- Dact3: Dact3<tm1b(KOMP)Wtsi>/Dact3<tm1b(KOMP)Wtsi>
- Hnrnpc: Hnrnpc<tm1b(EUCOMM)Hmgu>/Hnrnpc<+>
- Ehmt1: Ehmt1<tm1b(EUCOMM)Hmgu>/Ehmt1<+>
- Fndc3a: Fndc3a<em1(IMPC)Tcp>/Fndc3a<em1(IMPC)Tcp>
- Mims2: Fam210b<tm1b(KOMP)Mbp>/Fam210b<tm1b(KOMP)Mbp>
- Sdc4: Sdc4<tm2b(KOMP)Wtsi>/Sdc4<tm2b(KOMP)Wtsi>
- Ubtf: Ubtf<em1(IMPC)Mbp>/Ubtf<+>
- Epg5: Epg5<em1(IMPC)H>/Epg5<em1(IMPC)H>
- Cgrrf1: Cgrrf1<tm1b(KOMP)Wtsi>/Cgrrf1<tm1b(KOMP)Wtsi>
- Abcg8: Abcg8<tm1b(KOMP)Wtsi>/Abcg8<tm1b(KOMP)Wtsi>
- Gse1: Gse1<tm1a(EUCOMM)Wtsi>/Gse1<+>
- Col4a2: Col4a2<em1(IMPC)Wtsi>/Col4a2<+>
- Atp5mk: Atp5mk<tm1b(EUCOMM)Wtsi>/Atp5mk<tm1b(EUCOMM)Wtsi>
- Ubp1: Ubp1<tm1b(KOMP)Mbp>/Ubp1<+>
- Rcc2: Rcc2<tm1b(EUCOMM)Wtsi>/Rcc2<tm1b(EUCOMM)Wtsi>
- Glrb: Glrb<em1(IMPC)Tcp>/Glrb<+>
- Snx8: Snx8<tm2a(EUCOMM)Hmgu>/Snx8<tm2a(EUCOMM)Hmgu>
- Aff3: Aff3<tm1a(EUCOMM)Wtsi>/Aff3<tm1a(EUCOMM)Wtsi>
- 4930404H24Rik: 4930404H24Rik<tm1a(KOMP)Wtsi>/4930404H24Rik<tm1a(KOMP)Wtsi>
- Ubr1: Ubr1<tm1Avar>/Ubr1<tm1Avar> PMID:11689692
- Clock: Clock<em1(IMPC)Ccpcz>/Clock<em1(IMPC)Ccpcz>
- Miga2: Miga2<tm1a(KOMP)Wtsi>/Miga2<tm1a(KOMP)Wtsi>
- mpc131H: mpc131H/mpc131H PMID:27534441
- Gpcpd1: Gpcpd1<em1(IMPC)Tcp>/Gpcpd1<+>
- Tex261: Tex261<tm1b(EUCOMM)Wtsi>/Tex261<tm1b(EUCOMM)Wtsi>
- Ulk3: Ulk3<em2(IMPC)Tcp>/Ulk3<em2(IMPC)Tcp>
- Entpd5: Entpd5<tm1Rre>/Entpd5<tm1Rre> PMID:19176496
- Scube3: Scube3<m1Mhda>/Scube3<m1Mhda> PMID:27815347
- Sox21: Sox21<em1(IMPC)Mbp>/Sox21<em1(IMPC)Mbp>
- Inhbc: Inhbc<tm1Zuk>/Inhbc<tm1Zuk> PMID:10913194
- Nfkbil1: Nfkbil1<tm1a(KOMP)Wtsi>/Nfkbil1<tm1a(KOMP)Wtsi>
- Cyp7a1: Cyp7a1<tm1b(EUCOMM)Wtsi>/Cyp7a1<tm1b(EUCOMM)Wtsi>
- Boc (BOC cell adhesion associated, oncogene regulated): Boc<tm1b(KOMP)Wtsi>/Boc<tm1b(KOMP)Wtsi>
- Irag1: Irag1<em1(IMPC)Ccpcz>/Irag1<em1(IMPC)Ccpcz>
- Adgrb1: Adgrb1<tm2a(EUCOMM)Wtsi>/Adgrb1<tm2a(EUCOMM)Wtsi>
- Ctdspl: Ctdspl<tm1.1(KOMP)Mbp>/Ctdspl<tm1.1(KOMP)Mbp>
- Adar: Adar<em1Stsn>/Adar<tm1Olds> PMID:34343497
- Arpc1b: Arpc1b<tm1a(EUCOMM)Wtsi>/Arpc1b<tm1a(EUCOMM)Wtsi>
- Gnao1: Gnao1<tm1b(EUCOMM)Hmgu>/Gnao1<+>
- Gabarapl2: Gabarapl2<tm1b(EUCOMM)Hmgu>/Gabarapl2<+>
- Zfand6: Zfand6<em1(IMPC)Mbp>/Zfand6<em1(IMPC)Mbp>
- Etv6: Etv6<em1(IMPC)Rbrc>/Etv6<+>
- Tmem161b: Tmem161b<tm2b(EUCOMM)Hmgu>/Tmem161b<+>
- Ap1m2: Ap1m2<tm1.1Ohno>/Ap1m2<tm1.1Ohno> PMID:23684748
- Tspan18: Tspan18<tm1.1(KOMP)Vlcg>/Tspan18<tm1.1(KOMP)Vlcg>
- Cyp27a1: Cyp27a1<tm1.1(KOMP)Vlcg>/Cyp27a1<tm1.1(KOMP)Vlcg>
- Il22ra1: Il22ra1<tm1a(EUCOMM)Wtsi>/Il22ra1<tm1a(EUCOMM)Wtsi>
- Zfp42: Zfp42<tm1b(KOMP)Mbp>/Zfp42<+>
- Gje1: Gje1<em1(IMPC)H>/Gje1<em1(IMPC)H>
- Kcng2: Kcng2<em1(IMPC)Bay>/Kcng2<em1(IMPC)Bay>
- Slc38a10: Slc38a10<tm2a(EUCOMM)Wtsi>/Slc38a10<tm2a(EUCOMM)Wtsi>; Slc38a10<tm1a(EUCOMM)Wtsi>/Slc38a10<tm1a(EUCOMM)Wtsi> PMID:24652767
- Iqce: Iqce<tm1b(EUCOMM)Hmgu>/Iqce<tm1b(EUCOMM)Hmgu>
- Cblif: Cblif<tm1a(KOMP)Wtsi>/Cblif<tm1a(KOMP)Wtsi> PMID:27329747
- Adnp2: Adnp2<em3(IMPC)Tcp>/Adnp2<em3(IMPC)Tcp>
- Prkaa2: Prkaa2<tm1b(EUCOMM)Hmgu>/Prkaa2<tm1b(EUCOMM)Hmgu>
- Rrbp1: Rrbp1<em1(IMPC)J>/Rrbp1<em1(IMPC)J>
- Rnf10: Rnf10<tm1b(KOMP)Wtsi>/Rnf10<+>; Rnf10<tm1b(KOMP)Wtsi>/Rnf10<tm1b(KOMP)Wtsi>
- Cyb5d1: Cyb5d1<tm1.1(KOMP)Vlcg>/Cyb5d1<tm1.1(KOMP)Vlcg>
- Alb: Alb<em8Mvw>/Alb<em8Mvw>; Alb<Mhdabcl002>/Alb<+>
- Hgsnat: Hgsnat<em4(IMPC)Tcp>/Hgsnat<em4(IMPC)Tcp>
- Ell2 (elongation factor for RNA polymerase II 2): Ell2<tm1a(EUCOMM)Wtsi>/Ell2<tm1a(EUCOMM)Wtsi>
- Tgm6: Tgm6<tm1a(KOMP)Wtsi>/Tgm6<tm1a(KOMP)Wtsi>
- Syt4: Syt4<em2(IMPC)H>/Syt4<em2(IMPC)H>
- Peak1: Peak1<em1(IMPC)J>/Peak1<em1(IMPC)J>
- Apip: Apip<tm1b(EUCOMM)Wtsi>/Apip<tm1b(EUCOMM)Wtsi>
- Klf12: Klf12<tm1b(EUCOMM)Wtsi>/Klf12<+>
- Endov: Endov<em1(IMPC)Mbp>/Endov<em1(IMPC)Mbp>
- Selenbp1 (selenium binding protein 1): Selenbp1<tm1b(KOMP)Wtsi>/Selenbp1<tm1b(KOMP)Wtsi>
- Cracdl: Cracdl<tm1b(KOMP)Wtsi>/Cracdl<tm1b(KOMP)Wtsi>
- Cep135: Cep135<em1(IMPC)J>/Cep135<+>
- Comt: Comt<tm1b(EUCOMM)Wtsi>/Comt<tm1b(EUCOMM)Wtsi>
- Usp32: Usp32<em1(IMPC)Mhzh>/Usp32<+>
- Col4a4: Col4a4<m1H>/Col4a4<m1H> PMID:31892712
- Sbk2: Sbk2<em1(IMPC)Bay>/Sbk2<em1(IMPC)Bay>
- Atp8b2: Atp8b2<tm1a(KOMP)Wtsi>/Atp8b2<tm1a(KOMP)Wtsi>
- Gda: Gda<tm1a(KOMP)Wtsi>/Gda<tm1a(KOMP)Wtsi>
- Akap9: Akap9<tm1a(KOMP)Wtsi>/Akap9<+>; Akap9<tm1a(KOMP)Wtsi>/Akap9<+> PMID:24652767
- Tyw1 (tRNA-yW synthesizing protein 1 homolog (S. cerevisiae)): Tyw1<tm1b(KOMP)Wtsi>/Tyw1<tm1b(KOMP)Wtsi>
- Dcaf5: Dcaf5<em1(IMPC)Ccpcz>/Dcaf5<em1(IMPC)Ccpcz>
- Rreb1: Rreb1<tm1b(EUCOMM)Wtsi>/Rreb1<+>
- Cfap44 (cilia and flagella associated protein 44): Cfap44<tm1a(EUCOMM)Wtsi>/Cfap44<tm1a(EUCOMM)Wtsi>
- Lamp5: Lamp5<em1(IMPC)J>/Lamp5<em1(IMPC)J>
- Cd2ap: Cd2ap<tm1Shaw>/Cd2ap<tm1Shaw> PMID:10514378; Cd2ap<em1Irgu>/Cd2ap<em1Irgu> PMID:30612599
- Cnot12: Tnks1bp1<em1(IMPC)J>/Tnks1bp1<em1(IMPC)J>
- Pear1: Pear1<tm1a(KOMP)Wtsi>/Pear1<tm1a(KOMP)Wtsi>
- Drc11: Iqca1<em1(IMPC)J>/Iqca1<em1(IMPC)J>
- Abca6: Abca6<tm2b(KOMP)Wtsi>/Abca6<tm2b(KOMP)Wtsi>
- Man2b2: Man2b2<tm1b(KOMP)Wtsi>/Man2b2<tm1b(KOMP)Wtsi>
- Slc29a3: Slc29a3<em1(IMPC)Wtsi>/Slc29a3<em1(IMPC)Wtsi>
- Dbn1: Dbn1<tm1a(KOMP)Wtsi>/Dbn1<tm1a(KOMP)Wtsi>; Dbn1<tm1b(KOMP)Wtsi>/Dbn1<+>
- Arl5c: Arl5c<tm1.1(KOMP)Vlcg>/Arl5c<tm1.1(KOMP)Vlcg>
- Galnt1: Galnt1<tm1.1Jxm>/Galnt1<tm1.1Jxm> PMID:17923703
- Slc39a5: Slc39a5<tm1b(KOMP)Wtsi>/Slc39a5<tm1b(KOMP)Wtsi>
- Zfp207: Zfp207<tm1b(EUCOMM)Hmgu>/Zfp207<+>
- Sik1: Sik1<tm1.1(KOMP)Vlcg>/Sik1<tm1.1(KOMP)Vlcg>
- Cry1: Cry1<em1(IMPC)H>/Cry1<em1(IMPC)H>
- Fcho2: Fcho2<tm1b(EUCOMM)Hmgu>/Fcho2<+>
- Cnpy1: Cnpy1<tm1(KOMP)Wtsi>/Cnpy1<tm1(KOMP)Wtsi>
- Elk4: Elk4<tm1a(EUCOMM)Wtsi>/Elk4<tm1a(EUCOMM)Wtsi>

Phenotype: decreased circulating serum albumin level
blood serum albumin concentration below the normal range
Identifier: MP:0005419
Synonyms: hypoalbuminaemia; hypoalbuminemia; reduced circulating serum albumin level
Parent terms: is a abnormal circulating serum albumin level; is a decreased circulating protein level
